FERRY complex subunits
Homo sapiens, HGNC gene groups

The FERRY complex is proposed to function as a Rab5 effector to shuttle mRNA to the cell periphery for local translation. References: PMID:37267905, PMID:37267906, PMID:40062705.

Identifier: HGNC group 2246

Members (5):
PPP1R21 FERRY3 TBCK GATD1 CRYZL1
